Disease: hereditary spastic paraplegia 43
Species: Rattus norvegicus
Database: Alliance of Genome Resources disease annotations
Description: A hereditary spastic paraplegia that has material basis in mutation in the C19ORF12 gene on chromosome 19q12.
Identifier: DOID:0110795
Synonyms: autosomal recessive spastic paraplegia 43; autosomal recessive spastic paraplegia type 43; SPG43
Parent terms: is a autosomal recessive disease; is a hereditary spastic paraplegia
Evidence codes: IEA electronic annotation

Associated genes (1):
- C1h19orf12 (similar to human chromosome 19 open reading frame 12): implicated via orthology, IEA based on C19orf12 (Hsa)
